Organism: Homo sapiens
Source: Harmonizome dataset Tabula Sapiens Gene-Cell Associations
Set type: cell type
Association: gene-cell type associations by differential expression of gene across cell types
Measurement: gene expression by RNA-seq

Genes (100):
ANGPT2 MMRN1 TTN PRPS2 ENO3 TPM1 ABCA3 HACD1 EHHADH CLEC4M KHK MGARP CSTB SLC8A1 CCDC80 ROM1 BAMBI TMEM38A MMP15 TXNDC5 SLC25A4 CNFN ABCG2 GSTM3 LAPTM4B
AK4 CRYZ MLLT11 FLNC CRYAB DOK4 PFKP NAV1 AKR1B1 EMC10 ALPK3 CLIC3 FILIP1 CRYL1 BHMT2 CMBL LPCAT1 ALDH1B1 COL1A1 TMOD1 LRRK2 MSMP SLC16A4 SLC45A3 GCHFR
ISYNA1 FADS2 PPP1R12B FGF18 FDX1 RNF152 FN1 ILDR2 SLC4A4 SERPINE1 AMACR SLC30A3 FABP3 SERPINE2 NES MDH1 DGKI ALDH4A1 NEXN SOX12 ECHDC3 DACT3 ESR1 SC5D SKIDA1
CCDC28B PCDH7 NAT14 PDLIM5 TMEM88 BDH2 TNFAIP6 HILPDA GIPC2 NECAB1 SHMT1 ALDH1A2 RGN GAS1 KBTBD11 ANKRD1 SLC26A4 KL TENM3 ACKR1 TMEM79 QPRT MFAP3L TPM2 FASN

Gene list: Lymph_Node-endothelial cell
endothelial cell from lymph node associated with CL_0000115 (Tabula Sapiens)
